Organism: Rattus norvegicus
Source: Gene Ontology annotations
Aspect: molecular function
Evidence codes: IEA electronic annotation; ISO sequence orthology

Genes annotated directly (1):
- Wdr1 (WD repeat domain 1): enables, IEA; ISO

GO term: actin severing activator activity
Binds to and increases the activity of a actin severing protein.
Identifier: GO:0000513
Parent terms: is a molecular function activator activity
